negative regulation of cholangiocyte apoptotic process (GO:1904193)
Rattus norvegicus, miEAA, GO Annotations indirect mature

microRNAs (4):
rno-miR-206-3p, rno-miR-320-3p, rno-miR-378a-3p, rno-miR-1-3p
